# GOBP_SKELETAL_SYSTEM_DEVELOPMENT

Organism: Homo sapiens
Source: MSigDB 2026.2.Hs, GO biological process

skeletal system development

Members (338):
GNAS, LRP5, NFIA, BGLAP, SMAD3, HOXD13, TWIST1, MBOAT2, FREM1, PITX2, PRDX1, HOXA9, FUZ, ADAMTS4, UFD1, TAPT1, OSR1, HOXB9, HMGA2, BMP3, RBP4, SEMA4D, SULF2, CCN3, HAPLN1,
BMPR1A, BMP7, HHIP, ATF2, BMP10, SOX5, HYAL1, TGFBI, SCX, DLX3, AHSG, FGF8, WNT2B, MTHFD1, RPL13, PTHLH, COL11A1, DLX6, COL27A1, P2RX5, MSX2, TBX1, COL10A1, FGFR2, SFRP4,
FGF4, SMAD7, HOXC9, PRKG1, BMP5, SIX2, LILRB1, COL18A1, MMP13, SH3PXD2B, EDNRA, SULF1, NPPC, RYR1, TMEM119, EVC, RFLNA, ATP6AP1, TGFBR2, MBTPS2, SNORC, GDF2, BMP8B, PTPRC, AGRN,
NPR3, ALPL, COL13A1, STC1, NKX3-2, TGFB1, SCIN, BPNT2, DLX4, CCDC154, TCOF1, FGF2, HAPLN4, BCAN, LOXL2, DDRGK1, CCN4, P3H1, SRD5A1, PRKG2, ARSL, NOG, SIX1, AMELX, PAX1,
LEP, IRX5, NEUROG1, WNT1, TNN, CMKLR1, EIF4A3, HOXA11, HOXA13, HOXB4, COL3A1, RANBP3L, PTGER1, COL11A2, POR, PTH1R, RUNX1, OPTC, MATN3, TRAPPC2, MMP14, HSD17B1, BMP6, CER1, SNX19,
ETS2, TEAD4, WNT7A, IGF1, FOXC1, BMP2, MMP16, WNT5B, EN1, HOXC4, GDF10, WWOX, PTH, FGFR3, ZBTB16, CHI3L1, MAP2K6, FOXP1, COL9A2, ATP7A, BMP4, DLX1, HAPLN3, ANKRD11, GDF11,
GGCX, BMPR2, PRELP, SHOX2, CHD7, RUNX2, GDF5, KAT2A, SPP2, CTNNB1, COL2A1, HAPLN2, DYM, MAPK11, CD44, GJA1, INHA, ALX1, SLC39A14, UCMA, DLX2, FBN1, SLC2A10, DDR2, LECT2,
EFEMP1, MEGF8, PAPSS1, ATG9B, WNT7B, KIAA1217, SNAI2, BMPR1B, HOXA1, CTDSPL2, SKI, TBX4, RB1, AKAP13, DYNC2I1, IL17F, MIR21, GDF6, FBN2, PHEX, NFIB, RAB33B, VCAN, COL1A1, OGN,
TFAP2A, CNMD, CHRD, PTGER4, TGFB2, GREM1, TIMP1, SOX6, PITX1, WNT5A, PPIB, ITGB8, BMP1, COL28A1, ACTN3, MEF2C, ANXA2, TGFBR1, SOX11, COL1A2, GPR161, PDGFRA, GHRL, ACAN, HOXC11,
TP53, MAP3K7, INPPL1, HOXD11, TIFAB, XYLT1, PLXNB1, DCANP1, MTHFD1L, SBDS, LHX1, RAB23, HOXA3, DAG1, TRPS1, WNT9A, LUM, DEAF1, CREB3L2, HAND2, MUSTN1, NCAN, OSR2, EXTL1, ALX4,
CYP26B1, SIGLEC15, TYROBP, TBX3, NPR2, VKORC1, LRRC17, TGM2, FBXW7, ADGRG6, COL5A3, SRD5A2, HOXB3, GATA3, GHR, DLL3, MDK, ATG9A, DSCAML1, HOXA4, GH1, ACVRL1, FGFR1, HYAL3, NOTUM,
RHOA, WNT11, HOXD4, PKD1, PLS3, MEPE, SHOX, ADAMTS7, GLI2, ZIC3, TLL1, OTOR, ZNF219, SLC10A7, LEPR, PTPN11, LAMA5, TRPV4, EIF2AK3, RPS6KA3, ADAMTS12, HES5, HOXD9, RARG, GDF3,
NR5A2, MGP, COMP, SLC26A2, EPYC, SOX9, FRZB, ANKH, HOXD3, SPEF2, HOXA2, FBLN5, NOTCH2, GPLD1, DLX5, PHOSPHO1, COL5A1, PCSK5, WNT10B, CDH11, EBP, CLEC3A, IHH, TSKU, NFATC2,
LTF, TNFRSF11B, NIPBL, CHADL, COL19A1, OSTN, RUNX3, TRIP11, RFLNB, HYAL2, MYOC, PKDCC, IFITM5

Exact source: GO:0001501
